ribosome assembly (GO:0042255)
Drosophila melanogaster, FlyEnrichr library GO Biological Process GeneRIF

Set type: genes linked to the term through PubMed papers that mention both

Genes (10):
- H (Hairless)
- Nopp140 (Nopp140)
- Ns1 (Nucleostemin 1)
- mTerf3 (mitochondrial transcription termination factor 3)
- Zfrp8 (Zinc finger protein RP-8)
- Trf2 (TATA box binding protein-related factor 2)
- Parp1 (Poly-(ADP-ribose) polymerase 1)
- RpL23A (Ribosomal protein L23A)
- PQBP1 (Poly-glutamine tract binding protein 1)
- M1BP (Motif 1 Binding Protein)
